Organism: Dictyostelium discoideum
Source: Gene Ontology annotations
Aspect: biological process
Evidence codes: IBA biological aspect of ancestor; IEA electronic annotation; ISS sequence or structural similarity

Genes annotated directly (2):
- coxA (cytochrome c oxidase assembly protein): acts upstream of or within, ISS | involved in, IEA; IBA
- cox10 (UbiA prenyltransferase family protein): acts upstream of or within, ISS | involved in, IBA

GO term: heme A biosynthetic process
The chemical reactions and pathways resulting in the formation of heme A, a derivative of heme found in cytochrome aa3.
Identifier: GO:0006784
Synonyms: haem A biosynthesis; haem A biosynthetic process; heme A anabolism; heme A biosynthesis; heme A formation; heme A synthesis
Parent terms: is a heme biosynthetic process
